CAMK2G (calcium/calmodulin dependent protein kinase II gamma)
Homo sapiens, KEA3, The Kinase Library library

Content: substrates predicted from peptide-array kinase motifs

Predicted substrates (725):
YTHDC2, UTP18, STIL, CPPED1, CLASP2, TDRD3, GRAMD2B, ETS1, UFL1, TNFAIP1, IQSEC1, PBDC1, CHD4, KRI1, CALU, CLK4, MST1R, KIF13A, RIC8A, SMARCAL1, ACBD5, SCAF11, NUCLEOLIN, USP20, BBS10,
MYCN, DVL2, LIMCH1, ANKRD12, USP32, KIF4B, PIAS1, MRTFA, SRCIN1, ARHGAP11A, TAX1BP1, MDC1, BRD2, PFKFB3, CPSF3, FRYL, BAZ1B, SLC16A1, TTN, FNBP4, HIRIP3, CEBPZ, PHF3, SLC38A2, SLAIN2,
SAAL1, SHOX, SFSWAP, SUPT6H, ATF7, SEC23IP, GTPBP4, ZCRB1, EEF1B2, BRCA1, MFAP1, CHAMP1, HDAC2, WDR33, TFIP11, DDX46, MICAL3, PRCC, SVIL, EIF4B, REV3L, UBL7, ARID4A, PHRF1, ZFC3H1,
ATRX, LSG1, ANLN, IGF1R, AHNAK, HP1BP3, RNF4, PPP1R15A, NCAPH, ZBTB33, MICAL1, AAGAB, CEP43, PIK3R5, PLEKHG3, HIF1A, FLNB, RHBDF2, NCOA5, RERE, SENP1, TAOK3, SMTNL2, USP6NL, OSBP2,
SENP6, SETD1B, STXBP4, KIF27, PRKAA1, SF3B2, AFG3L2, SPEN, RSL1D1, SETX, ARID4B, NEB, PRKD2, CGN, PRRC2C, USP19, TOP2B, IGF2R, PRKAR1B, DDX10, PRR12, FBLN2, PI4KA, DEAF1, SPAG1,
JMY, IRX2, FANCM, ESF1, ADGRB2, PHACTR2, INA, PHF10, MCM2, TJP3, KHDC4, MPHOSPH8, LMOD1, PGRMC1, RANGAP1, CCDC97, ZNF594, TTF2, PNMA2, BAP1, PNISR, AKAP12, HEBP2, TRIR, ZNF644,
U2SURP, GYS1, CMTM4, ANKHD1, PDAP1, CNOT3, RIOK1, R3HDM1, CDC42EP1, PPP1R12B, RHBDF1, DOP1B, STYXL2, RTF1, CA3, GLO1, ATL1, MYCBP2, OVOL2, ZNG1F, BUD13, CTR9, SF3A1, ZHX3, NEDD1,
MYO18A, ZBED4, DFFA, PTGES3, AKAP8L, EML4, SLC9A8, SOWAHB, CEP128, IFRD2, TCOF1, INTS3, PLA2G4A, CREB3L2, MAP1B, TNRC18, TCEAL3, RUNDC3B, DLGAP1, XRCC4, ZNF609, CTNND1, MAP4K1, PPP1R7, DNAJB2,
GGPS1, HEXIM2, TMEM200A, OBSCN, PRUNE1, VIPAS39, ARHGEF5, SP1, NAA30, CCDC85C, RCOR3, ZNF592, CCDC8, NES, ARFGEF3, FIP1L1, MTFR1, IWS1, SRPRA, YJU2, DENND4C, CBX5, ARHGAP21, CHD5, WASHC2C,
POC5, NELFE, PHF14, TATDN2, ZEB1, STARD13, BRPF1, MAGED4B, TJP1, PRDM4, BRD3, EPB41L1, DGCR8, MLXIP, ADD3, NIPBL, NPM3, RPAP3, REXO1, EIF3CL, SNAPC4, PLEC, FEZ2, DCAF8, DENND1B,
SEC16A, NYAP2, DNAJA2, ELOA, SRRM2, HIVEP3, STT3B, ZNF652, TBC1D9, WDR70, GPAM, NBEAL2, HMGXB4, RANBP3, TBC1D30, EIF5B, SHC3, RCC2, NOLC1, DVL1, CDKN3, CAMSAP3, SASH1, TRMT9B, RPAP2,
ARB2A, CERS6, ARHGEF35, SLAIN1, SP100, LCA5, KMT2B, WAC, MSL2, SPDYE3, HOOK1, HS1BP3, TRAK2, NAMPT, FRS2, YAP1, ZCCHC2, TMEM51, ELF4, LTV1, RFFL, IRX5, CAMSAP2, PJA1, NSD2,
SNRNP200, RAD51, SSBP1, TRIP12, INTS10, CLCN7, MAST3, DST, DENND2B, ZC3H13, EIF3F, OSBPL1A, CEP89, ETAA1, PPP6R3, CHGB, TMPO, ARHGAP22, FERMT2, NIN, HMGN3, TSC2, HSPA4L, NOM1, LMO7,
UBE4B, NAP1L4, CLK1, PPP1R11, TCEAL5, TIAM1, MYBL1, SLC4A1, SEC63, GIGYF2, ARHGAP18, STOML2, AKAP8, NOB1, KLHDC4, POLR3C, UBN1, TMX4, SARNP, CADPS2, TMEM132D, PPP3CC, ADH5, NPHP1, DHPS,
APC, CMTR1, MYB, ZBTB5, WDR44, PAXBP1, RNF139, GCFC2, INO80, NCAPD2, NEXN, KXD1, HTATSF1, MACF1, NPAS1, GNAI3, MCM3, GEMIN8, IPO8, HIVEP2, RACGAP1, DLC1, EIF3D, TMEM184B, RAB3B,
RAPGEF6, CUEDC1, RIF1, CDC42EP4, SRSF6, MCRS1, USP34, TCEA1, SHTN1, TPD52L1, SHANK1, ARHGAP29, SNX29, PCYT1A, TMEM115, RRP8, THADA, EPC2, MAST1, NFKBIL1, SLC4A1AP, SLF2, SAP130, NUP42, DDX3X,
BCL2L11, NSRP1, NCOR1, SEPTIN6, KIDINS220, IRF6, SEPTIN4, MED13L, ASH2L, BOP1, ATG4B, MAP2, SKA1, SYDE1, RNF168, PDCL, RBM33, RSF1, P3H3, PDE1B, ITSN1, NOP2, RBBP6, MRTO4, SAMD14,
EPB41L3, PRPF38B, DIXDC1, NUCKS1, MIS18BP1, CHD9, RLF, CAVIN2, SCNM1, RPL22L1, FAM177A1, ERCC5, PEX19, WASF2, NUPR1, CEP170, FUS, ARMCX3, SSRP1, FAM193A, WBP11, BMP2K, MXRA5, DNAJC1, VPS13D,
ANKRD26, DHX34, AIF1, SRRT, PCNX1, RRP12, BOD1L1, WAPL, PHIP, ATAD5, NUFIP2, EHBP1L1, CFDP1, CACNB2, SMARCA2, ZFYVE16, PLEKHF2, PLCD1, THRAP3, STRN3, MYSM1, PIP5K1B, CYB5B, LIG1, RAB11FIP2,
EPB41L2, KCNQ1, RMDN3, ETFA, HMGA1, TG, DSP, MRE11, SESN1, MAPK7, LZTS2, PBK, ZNF654, CDC37, DHX29, CNOT12, PPP6R1, UTP6, LPP, TFE3, CERS3, DNAJC17, ARNT, ACIN1, CD2BP2,
ETS2, RSRC2, AKT1S1, DBN1, ZNF830, SRSF10, ZFYVE19, CLIP1, USP11, SMARCC1, COX4I1, CHD8, TRAF4, ZNF267, MLF1, JMJD1C, EHBP1, ARHGEF7, BRF1, AATF, POLR1A, GBF1, DCLK1, SGK3, SLU7,
GSE1, IQSEC2, CHMP3, ARHGAP23, MCF2L, JCAD, ZHX1, SENP7, GTF2E2, SCARF2, LPIN2, NUP98, WASHC2A, LRATD1, KANSL1, MATR3, RCOR1, STK33, PUM1, PCGF6, BIVM-ERCC5, UBE2E3, AGL, ALMS1, HDGF,
PRR11, THOC5, ATF7-NPFF, FOXN3, TYSND1, VAMP4, BRAF, CDC37L1, RIC8B, YLPM1, CLSPN, STX4, MAGED4, BCLAF1, ITPRID2, LRCH4, HNRNPC, CWF19L2, PPP1R8, BCL9, LEO1, FAM161A, ABCA2, GSX2, NCKAP1L,
MYOF, SFPQ, CBX1, HDAC1, VEZT, SIRT1, QSER1, ZNHIT3, DENND2C, KAT6A, MIIP, MED12, EIF1AD, TAF15, PAF1, LEMD3, ATP8A1, CARD14, SLC36A4, DDX27, STX17, EAPP, AP3B2, FERMT1, EPS8,
GIT2, NOL4L, TPX2, SART1, STX1B, GPSM1, RRP1B, PRRC2B, CHD2, LRFN1, DVL3, NOL8, EIF3C, ANK1, SPRED1, NPM1, RAD54L2, RBM28, DCLRE1C, VCL, CNTROB, ROR2, ABTB3, DEK, TEX264,
PRKAR1A, RC3H2, MTFR2, NFKBIA, KMT2A, TPD52L2, TMEM131, DCP2, TBC1D1, BTG3, PRUNE2, SPECC1, PACS2, BEND3, SLC2A5, GPRASP2, CDCA7L, DENND4A, XPC, SRPK1, DNAJC2, ATP10A, IFI6, PRPF40A, PHF8,
KANSL2, FKBP15, KDM4B, SNX24, TTC1, ZBTB1, STX1A, POLE3, KALRN, GPRC5C, PBXIP1, VBP1, BYSL, CD226, EBAG9, NOTCH1, COBL, GPATCH8, OBI1, LTBP1, KANK1, MAK16, SLC66A2, TAMALIN, TRMT10C,
EDAR, OSBP, STON2, EXO1, POF1B, TJP2, DLG5, MYLK, UBR5, MLPH, GPALPP1, HSP90B1, CAVIN3, MAP9, SF3A3, BAZ2B, PIEZO1, MACC1, ERBIN, ZNG1E, KIF4A, ZC3H4, XRCC6, ACSL1, NGDN,
NOL10, TPD52, EME1, PPP1R15B, PHACTR4, RIPK1, AP3B1, ARPP21, BCKDHA, KIAA1143, BLTP3B, ORC2, SUZ12, NAA35, RNF113A, XIRP1, FRMD4B, AFDN, ATAD1, GTF2B, BCL2L13, INCENP, RRN3, PEX5L, ANKRD11
